GeneRIF Biological Term Annotations
Organism: Homo sapiens
Source: Harmonizome
Statements describing functions of genes distilled from biomedical publications

ionizable: AHCY, MMP7
volumeregulated: ANO1, CLCN3, HEPACAM, KCNQ1, LRRC8A, MLC1
gouty: IL18, IL6R, MMP9, SLC22A6, TLR4, TNFSF11
signalingactive: CDC42, RHOC
membranecurvaturesensing: ATG3, GABARAPL1, GABARAPL2
differentiationinduced: MECP2, MRTFB, MYC, NOX1, TINCR
factoralphastimulated: CXCL8, IL17A, MAPK7, VCAM1, VEGFA
proteinalphabeta: CD47, CD59, CR1, SIRPA
factorscatter: HGF, MET, NEWENTRY, VEGFA
fingerprints: ACE, CFTR, HLA-DRB1, LTF, TGFB1
cadherin17: CDH17, SATB2
cancernormal: MAD2L1, TP53
synthesisof: PI4KA, SYNJ2
activitybased: KDM1A, MMP12
weights: APOC3, CALCA, CARD8, LEP, PPARG
aminobutyric: GABRG2, SCN1A
ibinding: COL1A1, KLRA1P, PRDM1, SERPINF1, SPI1, TOPORS
transportphosphorylation: GYS1, SLC2A4
gpr56collagen: ADGRG1, COL3A1
ivs21gc: CASR, F7, GH1, LHB
familyspecific: ATP6V1B1, UCP2
sitedisrupted: GPHA2, GPHB5
densitymediated: WWTR1, YAP1
proteincomplex: CUL2, PRAME
  Any macromolecular complex composed (only) of two or more polypeptide subunits along with any covalently attached molecules (such as lipid anchors or oligosaccharide) or non-protein prosthetic groups (such as nucleotides or metal ions). Prosthetic group in this context refers to a tightly bound cofactor. The component polypeptide subunits may be identical. (Gene Ontology, GO_0043234)
nucleationdependent: APP, GCG
transporti: TBK1, VPS37C
transporterlike: SLC75A1, SLC44A1, SLC44A2
familyaxl: AXL, MERTK, TYRO3
factorkappabdependent: AMH, CCL2, CXCL1, CXCL8, MMP9, NFKB1
subdivision: AFP, AMELY, F2, PTGS2
